# cytoskeletal motor activity

Organism: Candidozyma auris
Source: Gene Ontology annotations
Aspect: molecular function
Evidence codes: IEA electronic annotation

Generation of force resulting in movement, for example along a microfilament or microtubule, or in torque resulting in membrane scission or rotation of a flagellum. The energy required is obtained either from the hydrolysis of a nucleoside triphosphate or by an electrochemical proton gradient (proton-motive force).

Genes annotated directly: enables, IEA (6):
B9J08_000492, B9J08_001463, B9J08_005213, CJI97_000492, CJI97_001141, CJI97_005295

Further genes annotated to more specific terms (14):
B9J08_000811, CJI97_000097, B9J08_004970, CJI97_004035, CJI97_000317, B9J08_003034, CJI97_003106, B9J08_003828, CJI97_003901, CJI97_004839, CJI97_000812, B9J08_004613, CJI97_005053, B9J08_000317

Identifier: GO:0003774
Parent terms: is a molecular_function
Child terms with annotated genes: microfilament motor activity (1); microtubule motor activity (14)
